tetrahydrofolylpolyglutamate synthase activity
Candida dubliniensis CD36, Gene Ontology annotations

Catalysis of the reaction: ATP + tetrahydrofolyl-(Glu)(n) + L-glutamate = ADP + phosphate + tetrahydrofolyl-(Glu)(n+1).

Identifier: GO:0004326
Synonyms: folylpolyglutamate synthase activity
Parent terms: is a acid-amino acid ligase activity
Aspect: molecular function
Evidence codes: IEA electronic annotation

Genes annotated directly (1):
- CD36_71120 (dihydrofolate synthase): enables, IEA
